GO term: ingression involved in gastrulation with mouth forming second
Species: Macaca mulatta
Database: Gene Ontology annotations
Description: The migration of individual cells into the embryo involved in deuterostomic gastrulation.
Identifier: GO:0055111
Parent terms: is a cell migration involved in gastrulation; part of gastrulation with mouth forming second
Aspect: biological process
Evidence codes: IEA electronic annotation

Genes annotated directly (1):
- CRB2 (crumbs cell polarity complex component 2): involved in, IEA
